cotranslational protein targeting to membrane
Saccharomyces cerevisiae S288C, Gene Ontology annotations

The targeting of proteins to a membrane that occurs during translation. The transport of most secretory proteins, particularly those with more than 100 amino acids, into the endoplasmic reticulum lumen occurs in this manner, as does the import of some proteins into mitochondria.

Identifier: GO:0006613
Synonyms: cotranslational membrane targeting; cotranslational protein membrane targeting; cotranslational protein-membrane targeting
Parent terms: is a protein targeting to membrane
Child terms with annotated genes: SRP-dependent cotranslational protein targeting to membrane (21)
Aspect: biological process
Evidence codes: IEA electronic annotation; IGI genetic interaction

Genes annotated directly (3):
- EGD2 (Egd2p): involved in, IGI with BTT1 (has end location endoplasmic reticulum membrane) PMID:10518932; IGI with EGD1 (has end location endoplasmic reticulum membrane) PMID:10518932
- BTT1 (CCR4-NOT core subunit BTT1): involved in, IGI with EGD2 (has end location endoplasmic reticulum membrane) PMID:10518932; IGI with EGD1 (has end location endoplasmic reticulum membrane) PMID:10518932; IEA
- EGD1 (Egd1p): involved in, IGI with EGD2 (has end location endoplasmic reticulum membrane) PMID:10518932; IGI with BTT1 (has end location endoplasmic reticulum membrane) PMID:10518932; IEA

Further genes annotated to more specific terms (21):
- KAR2 (Hsp70 family ATPase KAR2)
- SBH1 (Arf family guanine nucleotide exchange factor SBH1)
- SBH2 (Arf family guanine nucleotide exchange factor SBH2)
- SCR1 (ncRNA)
- SEC61 (translocon subunit SEC61)
- SEC63 (protein-transporting protein SEC63)
- SEC65 (RNA-binding signal recognition particle subunit SEC65)
- SIL1 (Sil1p)
- SRP101 (signal recognition particle receptor subunit alpha)
- SRP102 (Signal recognition particle receptor subunit beta)
- SRP14 (RNA-binding signal recognition particle subunit SRP14)
- SRP21 (signal recognition particle subunit SRP21)
- SRP54 (RNA-binding signal recognition particle subunit SRP54)
- SRP68 (signal recognition particle subunit SRP68)
- SRP72 (signal recognition particle subunit SRP72)
- SSA1 (Hsp70 family ATPase SSA1)
- SSA2 (Hsp70 family chaperone SSA2)
- SSA3 (Hsp70 family ATPase SSA3)
- SSA4 (Hsp70 family chaperone SSA4)
- SSH1 (Ssh1p)
- SSS1 (translocon subunit SSS1)
